Organism: Homo sapiens
Source: GenCC gene-disease validity submissions

Genes (1):
- KCNU1 (potassium calcium-activated channel subfamily U member 1): limited (autosomal recessive, Ambry Genetics)

Disease: spermatogenic failure 79
Identifier: MONDO:0859352
